Disease: combined malonic and methylmalonic acidemia
Species: Danio rerio
Database: Alliance of Genome Resources disease annotations
Description: An organic acidemia characterized by elevated levels of methylmalonic acid and malonic acid in body fluids typically resulting in developmental delay and failure to thrive in children and neurological symptoms in adults that has material basis in homozygous or compound heterozygous mutation in ACSF3 on 16q24.3.
Identifier: DOID:0111263
Synonyms: ACSF3-related disorder; CMAMMA; combined malonic and methylmalonic aciduria
Parent terms: is a autosomal recessive disease; is a organic acidemia
Evidence codes: IEA electronic annotation

Associated genes (1):
- acsf3 (acyl-CoA synthetase family member 3): implicated via orthology, IEA based on ACSF3 (Hsa)
